Organism: Homo sapiens
Source: miEAA, miRPathDB Reactome mature

microRNAs (16):
- hsa-miR-125b-5p
- hsa-miR-1297
- hsa-miR-135b-5p
- hsa-miR-26a-5p
- hsa-miR-3138
- hsa-miR-346
- hsa-miR-34a-3p
- hsa-miR-34c-3p
- hsa-miR-3977
- hsa-miR-410-3p
- hsa-miR-4272
- hsa-miR-4465
- hsa-miR-5010-3p
- hsa-miR-6505-5p
- hsa-miR-6510-5p
- hsa-miR-8068

microRNA set: Beta-catenin phosphorylation cascade
